# chromatin modification

Organism: Homo sapiens
Source: Harmonizome dataset GO Biological Process Annotations 2015
Set type: biological process

The alteration of DNA, protein, or sometimes RNA, in chromatin, which may result in changing the chromatin structure. (Gene Ontology, GO_0016568)

Genes (500):
HDAC5, HMGA1, CDC73, CENPQ, PRMT7, ACTL6B, KMT5A, MYB, LEF1, HDAC10, MRGBP, ENY2, UIMC1, TAF9, BRCA2, EYA4, RBL2, CDKN2A, PRMT2, SUPT4H1, RCOR1, RBBP4, AURKB, CENPI, BANP,
PRMT3, KAT14, ELK4, UBR2, HMGB1, SMARCA4, MYOD1, DNAAF10, ASF1A, GATAD2B, USP51, PRMT6, SUV39H1, JARID2, KDM1A, DPPA3, UBN1, TAF5, TADA1, OGA, VRK1, RBL1, CTCFL, HMGXB4, EMSY,
KMT2E, PRMT8, CENPN, JMJD6, USP7, HMG20A, BRD1, SSRP1, MYC, EZH2, TSPYL2, UBE2U, BAZ2A, MBD2, KAT2B, MCRS1, MEN1, SMYD2, SIRT2, ING4, INO80, H2BC1, KDM2B, AURKC, LOXL2,
BRD2, ARID1B, APBB1, POLE3, HLTF, PAX7, HIRA, CENPA, PHC1, SUPT6H, TP63, INO80B, SMARCE1, DOT1L, MSL1, NPM1, HMGB3, RBBP7, ATF2, SRCAP, ASH2L, MEAF6, AEBP2, SETD7, ZMYND11,
KMT2D, KMT2A, PRDM7, SETDB1, PRDM8, FOXA2, JADE1, HMGB2, HDAC3, PCGF2, KAT5, CHD7, CABIN1, OGT, CTCF, NCOA2, FBL, DNMT3B, HAT1, KDM6A, DTX3L, KDM4E, SCMH1, DMAP1, MYSM1,
EED, UBE2E1, ASXL1, MBIP, CBX6, SGF29, UTP3, KDM7A, HELLS, TOP1MT, MIS18BP1, HDAC1, SETD2, MED24, RRP8, KDM4C, MORF4L1, ARID1A, SIRT6, CBX7, BRD9, ITGB3BP, PRKCA, POLE4, CHD9,
ASF1B, ATRX, WDR82, SETD3, TDG, MBTD1, PRDM5, EZH1, TRIM37, PKN1, WAC, PRKCB, RAG1, RUVBL2, CTR9, TNRC18, MAP3K12, CHD5, CREBBP, TAF5L, SKIC8, LRWD1, WDR5, INO80C, PRKAA2,
PBRM1, PHF19, NCOA3, CHD2, NSD3, KMT5B, KMT5C, CENPW, ELP3, DPY30, ING3, HUWE1, EYA2, HMGB4, BRD8, NASP, SP100, CHD8, TADA2A, ACTB, KDM2A, PHF2, RNF2, BAP1, KDM4B,
UBE2N, IRF4, CENPM, NAA50, UTY, FOXA3, HOPX, CRTC2, BRCC3, TOP1, MSL3, PADI4, BRDT, KMT2C, ESR1, SMARCAD1, RYBP, DNMT1, BRMS1L, BAZ1A, SFPQ, MSL2, UBTF, MIS18A, ZNF335,
PRMT5, USP16, CECR2, MT3, PADI2, KAT7, SUV39H2, SUPT5H, KDM3A, HDAC9, DPF3, AURKA, TOX4, BUD23, SKP1, ING1, CBX8, TBL1XR1, KNL1, PHF13, HDAC7, RB1, TET2, SMARCA1, HMGN5,
SALL1, JAK2, CLOCK, SPI1, SMARCD1, RUVBL1, SMYD1, PER1, L3MBTL3, BABAM2, PCGF1, ACTR8, JMJD1C, CCNB1, DNMT3A, PIM3, PRKAA1, SATB2, ATXN3L, SETMAR, TTF1, BRPF1, SP140, TAF1L, PRDM9,
BRD4, KDM5C, SETD1A, SMYD3, SP110, RING1, DNAJC2, TBL1Y, CHRAC1, CENPV, HDAC2, GFI1B, KDM4A, SMARCC2, BRPF3, CENPT, HJURP, EHMT1, SIRT7, SMARCC1, PHF8, TLK1, SETD1B, SIN3B, CENPK,
BACC1, NACC2, EP300, TLK2, CENPU, TOX2, RNF168, SUPT7L, IKZF1, DDB1, UHRF1, PHF21A, CENPO, KAT6A, PSME4, ATXN7, SMARCB1, SIN3A, KAT2A, KDM3B, SFMBT1, PER2, BAZ1B, RNF8, TADA3,
TRIM16, CENPH, HCFC1, TAF6L, SMARCA5, HDAC11, NSD1, PHB1, KDM8, KLF1, PHF1, MBD3, CXXC1, USP22, BRMS1, ATXN7L3, RNF20, JADE2, SPIN1, NPM2, KDM5B, CUL4B, LEO1, BAHD1, RNF40,
PRDM6, ELP4, CBX2, BCOR, MORF4L2, DAXX, SIRT3, REST, HLCS, CHD3, HSF4, TRRAP, ACTL6A, PPM1F, SUZ12, RBBP5, YEATS4, BCORL1, COPRS, BRD3, UBE2A, HNRNPC, PAXIP1, CDYL, CARM1,
ZNHIT1, DAPK3, BAG6, MTF2, ARID2, SMARCD2, HMG20B, HMGN3, KDM5D, MTA2, RCBTB1, L3MBTL1, PRMT1, KDM4D, KAT6B, EP400, TAF10, CDK1, PRDM14, KMT2B, CENPC, CPA4, DDB2, ATM, L3MBTL4,
NAA60, EHMT2, NCOR1, GTF3C4, NCOA1, HASPIN, EPC1, CHD1L, ING2, CHD4, MAP3K7, CHD6, FOXP3, EPC2, USP49, DR1, TET1, SETDB2, TAF1, STRA13, KANSL3, HDAC4, VPS72, ING5, SAP130,
RPS6KA5, NSD2, SUDS3, CTBP1, KDM1B, SP140L, SATB1, SIRT1, KAT8, ANP32E, CENPP, MECP2, L3MBTL2, YEATS2, NR3C1, SMARCA2, USP15, TCF3, RPS6KA4, RIOX1, SOX9, HDAC8, CBX4, RERE, ASH1L,
SUPT3H, KDM5A, SS18L1, PAF1, CBX3, KANSL2, TNP1, MACROH2A2, RTF1, EYA1, CHEK1, CENPL, UBE2B, EYA3, BABAM1, RSF1, BPTF, ACTR6, PRDM2, TBL1X, SYCP3, USP3, NEK11, ABRAXAS1, LDB1,
DCAF1, RAG2, OIP5, PHF20, HDAC6, TOX, ARID4B, KANSL1, TOX3, TFAM, CDK2, HMGA2, KDM6B, JADE3, CHD1, ARID4A, FOXA1, SMARCD3, MACROH2A1, HIPK4, TDRD3, SMARCAL1, USP21, DEK, TET3

Link: http://amigo.geneontology.org/amigo/term/GO:0016568
